Eclampsia
Homo sapiens, DisGeNET, all sources

UMLS: C0013537
Class: Disease or Syndrome

Score 0.1 to 0.3 (13):
IL6, NOS3, STOX1, CORIN, LMNA, AGT, CFH, CFI, CD46, PPARG, TNF, VEGFA, HELLPAR

Score below 0.1, mostly text-mined (228):
HLA-G, PGF, LEP, MTHFR, ACE, ADIPOQ, F5, HIF1A, FLT1, IL1B, SERPINE1, REN, TAC3, FOXP3, ACVR2A, AGTR1, APOE, FAS, FASLG, COMT, EPHX1, IL10, MBL2, MMP9, PTGS2,
TGFB1, MIR210, ADM, AQP4, AVP, CALR, CRP, EDN1, EGF, ENG, F2, FABP4, HSPA4, IL1RN, IL4, ILK, KIR2DL4, LPA, MT-CO1, MT-CO2, TNFRSF11B, PAPPA, PTGS1, SLC2A1, ERVW-1,
PAPPA2, IL27, MIR155, MTCO2P12, ABCA1, ABO, ACTB, ADH5, ADORA2B, AFM, ALB, ANGPT1, ANXA2, ANXA5, XIAP, AQP9, AVPR1A, CD14, CD59, CSF1R, CCN2, CYBA, CYP2C9, CYP2D6, CYP11B2,
DAP, DECR1, HBEGF, DUSP9, EDN2, ELF5, ESR1, F2R, F10, FBN2, FGFR4, FLNB, FOS, FOSB, FSHR, GEM, GIP, GLRX, GPT, GSTM1, GZMA, HLA-A, HLA-B, HLA-C, HLA-DPB1,
HLA-DQA1, HLA-E, HSD11B2, ICA1, IFNG, IFNGR1, IGF2, IGFBP1, IGFBP5, CCN1, IL2, IL2RA, CXCL8, IL15, IL18, IDO1, INHBA, INS, INSR, EIF3E, ISG20, JUN, JUNB, JUND, KDR,
KIR2DL1, KIR3DL1, KLRB1, KLRC2, LHCGR, LPL, NR3C2, MMP2, MTF1, RNR2, NFATC2, NOTCH1, NOTCH2, PAX3, PDCD1, PRKCB, PRKCD, PROS1, PSG5, PTPN2, RBP4, RELA, RHD, BRD2, RPL17,
S100B, CCL2, CXCL12, SNCA, SORD, SRY, STAT1, STAT5A, SYT1, TAP1, TAP2, TERC, THBD, TLR2, TLR4, TP53, TXN, UCN, WAS, NPHS2, ADAM12, CUL3, GCM1, BHLHE40, TNFSF11,
USO1, IL18R1, CLIC3, DGKI, EBAG9, ROCK2, SPATA2, EBI3, ATP6AP2, WASF2, FSTL3, FST, NXF1, IGF2BP2, PLAC1, RASSF1, SEC14L2, PART1, INTS6, IL37, CTNNA3, IL23A, IL17D, MYDGF, RETN,
ACKR3, CFAP97, C19orf33, HIF3A, GORASP1, WNK1, ADIPOR2, NECTIN4, INO80B, PROK1, KISS1R, LINC00261, IL23R, HTRA4, H19, MIF-AS1, SUMO4, MIR126, MIR203A, MIR204, UCA1, POTEF, MIR454, MIR885, CD24,
RPL17-C18orf32, PRNCR1, GHET1
